Organism: Homo sapiens
Source: Human Phenotype Ontology gene annotations

Genes with this phenotype in their diseases (26):
- AIRE (autoimmune regulator): Autoimmune polyendocrinopathy type 1 (ORPHA:3453, very frequent)
- CDH23 (cadherin related 23): Cushing disease (ORPHA:96253, very frequent)
- PDE8B (phosphodiesterase 8B): pigmented nodular adrenocortical disease, primary, 3 (OMIM:614190)
- ZNRF3 (zinc and ring finger 3): Adrenocortical carcinoma (ORPHA:1501, frequent)
- KCNJ11 (potassium inwardly rectifying channel subfamily J member 11): Autosomal recessive hyperinsulinism due to Kir6.2 deficiency (ORPHA:79644, occasional)
- BRAF (B-Raf proto-oncogene, serine/threonine kinase): Cushing disease (ORPHA:96253, very frequent)
- USP8 (ubiquitin specific peptidase 8): Cushing disease (ORPHA:96253, very frequent)
- TP53 (tumor protein p53): Cushing disease (ORPHA:96253, very frequent); Adrenocortical carcinoma (ORPHA:1501, frequent)
- CTNNB1 (catenin beta 1): Adrenocortical carcinoma (ORPHA:1501, frequent)
- CDKN2A (cyclin dependent kinase inhibitor 2A): Adrenocortical carcinoma (ORPHA:1501, frequent)
- RET (ret proto-oncogene): multiple endocrine neoplasia type 2A (OMIM:171400)
- PRNP (prion protein (Kanno blood group)): Fatal familial insomnia (ORPHA:466, occasional)
- TERT (telomerase reverse transcriptase): Adrenocortical carcinoma (ORPHA:1501, frequent)
- CDKN2B (cyclin dependent kinase inhibitor 2B): Multiple endocrine neoplasia type 1 (ORPHA:652, occasional)
- ARMC5 (armadillo repeat containing 5): ACTH-independent macronodular adrenal hyperplasia 2 (OMIM:615954, 15/18); Cushing syndrome due to bilateral macronodular adrenocortical disease (ORPHA:189427, frequent)
- ATRX (ATRX chromatin remodeler): Cushing disease (ORPHA:96253, very frequent)
- KDM1A (lysine demethylase 1A): Cushing syndrome due to bilateral macronodular adrenocortical disease (ORPHA:189427, frequent)
- PRKAR1A (protein kinase cAMP-dependent type I regulatory subunit alpha): Carney complex, type 1 (OMIM:160980, 2/2); pigmented nodular adrenocortical disease, primary, 1 (OMIM:610489, 5/5); Adrenocortical carcinoma (ORPHA:1501, frequent); 1 more
- NR3C1 (nuclear receptor subfamily 3 group C member 1): Cushing disease (ORPHA:96253, very frequent); Generalized glucocorticoid resistance syndrome (ORPHA:786, occasional); glucocorticoid resistance (OMIM:615962, 3/3)
- GNAS (GNAS complex locus): McCune-Albright syndrome (OMIM:174800); ACTH-independent macronodular adrenal hyperplasia 1 (OMIM:219080); McCune-Albright syndrome (ORPHA:562, very rare); 2 more
- HTR1A (5-hydroxytryptamine receptor 1A): menstrual cycle-dependent periodic fever (OMIM:614674, occasional)
- PRKACA (protein kinase cAMP-activated catalytic subunit alpha): pigmented nodular adrenocortical disease, primary, 4 (OMIM:615830)
- CDKN1B (cyclin dependent kinase inhibitor 1B): Multiple endocrine neoplasia type 1 (ORPHA:652, occasional); Multiple endocrine neoplasia type 4 (ORPHA:276152, occasional)
- PDE11A (phosphodiesterase 11A): pigmented nodular adrenocortical disease, primary, 2 (OMIM:610475, 3/4); Carney complex (ORPHA:1359, frequent)
- USP48 (ubiquitin specific peptidase 48): Cushing disease (ORPHA:96253, very frequent)
- MEN1 (menin 1): Multiple endocrine neoplasia type 1 (ORPHA:652, occasional); multiple endocrine neoplasia type 1 (OMIM:131100)

Genes in whose patients this phenotype was looked for and not seen (1):
- MYT1L (myelin transcription factor 1 like): intellectual developmental disorder, autosomal dominant 39 (OMIM:616521, 0/1)

Further genes annotated to more specific terms (6):
- CYP11B1 (cytochrome P450 family 11 subfamily B member 1)
- CYP11B2 (cytochrome P450 family 11 subfamily B member 2)
- CYP21A2 (cytochrome P450 family 21 subfamily A member 2)
- H6PD (hexose-6-phosphate dehydrogenase/glucose 1-dehydrogenase)
- HSD11B1 (hydroxysteroid 11-beta dehydrogenase 1)
- POR (cytochrome p450 oxidoreductase)

Phenotype: Increased circulating cortisol level
Overproduction of the hormone of cortisol by the adrenal cortex, resulting in a characteristic combination of clinical symptoms termed Cushing syndrome, with truncal obesity, a round, full face, striae atrophicae and acne, muscle weakness, and other features.
Identifier: HP:0003118
Synonyms: Cushing syndrome; Hypercortisolism; Increased cortisol production
Parent terms: is a Adrenal overactivity; is a Abnormality of circulating cortisol level
Child terms with annotated genes: Primary hypercortisolism (7); Elevated serum 11-deoxycortisol (11); Elevated circulating 21-deoxycortisol concentration (1)
